regulation of TORC1 signaling
Mus musculus, Gene Ontology annotations

Any process that modulates the frequency, rate or extent of TORC1 signaling.

Identifier: GO:1903432
Synonyms: regulation of TORC1 signal transduction
Parent terms: is a regulation of TOR signaling
Regulates: regulates TORC1 signaling
Child terms with annotated genes: negative regulation of TORC1 signaling (71); positive regulation of TORC1 signaling (79)
Aspect: biological process
Evidence codes: IBA biological aspect of ancestor; IEA electronic annotation; IMP mutant phenotype; ISO sequence orthology; ISS sequence or structural similarity

Genes annotated directly (8):
- Rraga (Ras-related GTP binding A): involved in, ISS
- Samtor (S-adenosylmethionine sensor upstream of mTORC1): involved in, ISS; IEA; ISO
- Sar1b (secretion associated Ras related GTPase 1B): acts upstream of or within, ISO | involved in, IEA; ISO
- Kics2 (KICSTOR subunit 2): involved in, IEA
- Sar1a (secretion associated Ras related GTPase 1A): involved in, ISO
- Smcr8 (Smith-Magenis syndrome chromosome region, candidate 8 homolog (human)): involved in, ISS; IEA; ISO
- Dyrk3 (dual-specificity tyrosine phosphorylation regulated kinase 3): involved in, ISS; IEA; ISO
- C9orf72 (C9orf72, member of C9orf72-SMCR8 complex): involved in, IMP PMID:27875531; IBA; IEA; ISO

Genes annotated directly: involved in, IEA; ISO (4):
Ctns, Dgkq, Rragc, Sesn2

Further genes annotated to more specific terms (107):
Akt1, Akt1s1, Alg13, Atm, Atp6ap1, Atp6v0c, Atp6v0d1, Atp6v1a, Atp6v1d, Atp6v1e1, Atxn3, Btrc, Castor1, Castor2, Clec16a, Csnk1a1, Cul1, Cul3, Depdc5, Deptor, Ep300, Flcn, Fnip1, Fnip2, Foxp1,
Gabarap, Gpr137, Gpr137b, Gpr137c, Gpr155, Itfg2, Klhl22, Kptn, Lamtor1, Lamtor2, Lamtor3, Lamtor4, Lamtor5, Lars1, Mapk3, Mat2a, Mios, Mtor, Nlk, Nmt1, Npc1, Nprl2, Nprl3, Ogt, Otub1,
Otud5, Otud7b, Peli1, Pih1d1, Pim1, Pip4p1, Prkaa1, Prkaa2, Prkaca, Prkacb, Prmt1, Psenen, Pten, Rbx1, Rheb, Rhebl1, Rnf152, Rnf167, Rps6kb1, Rptor, Rragb, Rragd, Sec13, Seh1l, Sesn1,
Sesn3, Shq1, Sik3, Sirt1, Slc38a9, Spaar, Src, Srms, Stambpl1, Sting1, Stk11, Syk, Szt2, Tbc1d7, Tbk1, Tsc1, Tsc2, Tulp3, Ube2d1, Ube2n, Ube2w, Ube3a, Usp32, Usp4, Usp7,
Vhl, Wac, Wdr24, Wdr59, Ywhag, Ywhaz, Zdhhc3
